microRNA set: aminocarboxymuconate-semialdehyde decarboxylase activity (GO:0001760)
Species: Mus musculus
Database: miEAA, GO Annotations indirect mature

microRNAs (12):
- mmu-miR-1927
- mmu-miR-1933-3p
- mmu-miR-667-3p
- mmu-miR-297c-5p
- mmu-miR-804
- mmu-miR-3470a
- mmu-miR-7b-5p
- mmu-miR-668-3p
- mmu-miR-297a-5p
- mmu-miR-677-5p
- mmu-miR-7a-5p
- mmu-miR-297b-5p
